Organism: Schizosaccharomyces pombe
Source: Gene Ontology annotations
Aspect: molecular function
Evidence codes: IBA biological aspect of ancestor; IGI genetic interaction; IMP mutant phenotype

Genes annotated directly (1):
- liz1: enables, IGI with SGD:S000000623 PMID:15075270; IMP PMID:15075270; IBA

GO term: pantothenate transmembrane transporter activity
Enables the directed movement of pantothenate across a membrane. Pantothenate is the anion of pantothenic acid, the amide of beta-alanine and pantoic acid; it is a B complex vitamin that is a constituent of coenzyme A and is distributed ubiquitously in foods.
Identifier: GO:0015233
Synonyms: vitamin B5 transmembrane transporter activity
Parent terms: is a monocarboxylic acid transmembrane transporter activity; is a modified amino acid transmembrane transporter activity; is a vitamin transmembrane transporter activity
